# Meckel-Gruber Syndrome

Organism: Homo sapiens
Source: Harmonizome dataset DisGeNET Gene-Disease Associations
Set type: disease
Association: gene-disease associations curated from genetic association studies
Measurement: genetic association by data aggregation from genome-wide association and other genetic association studies

Genes (25):
- B9D1 (B9 domain containing 1)
- B9D2 (B9 domain containing 2)
- CC2D2A (coiled-coil and C2 domain containing 2A)
- CEP290 (centrosomal protein 290)
- CEP55 (centrosomal protein 55)
- CSPP1 (centrosome and spindle pole associated protein 1)
- EVC2 (EvC ciliary complex subunit 2)
- EXOC3L2 (exocyst complex component 3 like 2)
- EXOC4 (exocyst complex component 4)
- KIAA0586 (KIAA0586)
- LPO (lactoperoxidase)
- MARK4 (microtubule affinity regulating kinase 4)
- MKS1 (MKS transition zone complex subunit 1)
- RPGRIP1 (RPGR interacting protein 1)
- RPGRIP1L (RPGRIP1 like)
- TCTN1 (tectonic family member 1)
- TCTN2 (tectonic family member 2)
- TMEM107 (transmembrane protein 107)
- TMEM138 (transmembrane protein 138)
- TMEM216 (transmembrane protein 216)
- TMEM231 (transmembrane protein 231)
- TMEM237 (transmembrane protein 237)
- TMEM67 (transmembrane protein 67)
- TXNDC15 (thioredoxin domain containing 15)
- WDPCP (WD repeat containing planar cell polarity effector)

Link: https://www.disgenet.org/browser/0/1/0/C0265215
